MAX SKNSH HG19
Homo sapiens, ChEA3, ENCODE ChIP-seq library

Content: genes bound by the factor in one ENCODE ChIP-seq experiment

Putative targets (1467):
AACS, AAGAB, AARS1, AARS2, AASDH, ABCA1, ABCF2, ABCF3, ABHD10, ABHD11, ABHD5, ABHD8, ABLIM3, ABRAXAS2, ACAA2, ACAD10, ACADSB, ACAP2, ACBD7, ACCS, ACO1, ACOT8, ACOX3, ACSL3, ACTL6B,
ACTR2, ADAM22, ADAMTS9-AS2, ADAMTSL1, ADHFE1, AFG3L2, AGPAT4, AGPS, AGTPBP1, AIFM1, AIMP2, AK1, AKAP8L, AKIRIN2, AKT2, ALAD, ALAS1, ALDH18A1, ALDH1B1, ALDOA, ALG12, ALG14, ALG6, ALKBH2, ALKBH3,
AMDHD2, AMER1, AMOTL1, AMZ2P1, ANAPC1, ANK2, ANKH, ANKRA2, ANKRD1, ANKRD31, ANKRD45, ANKRD50, ANO8, ANTXR1, ANTXR2, AP1AR, AP1B1, AP1G1, AP1S1, AP5M1, APC, API5, APLF, APPL2, AQR,
AREL1, ARFGAP3, ARFIP2, ARG2, ARHGAP11A, ARHGAP5-AS1, ARL2BP, ARL4D, ARL5A, ARL8B, ARMC1, ARMCX1, ARMCX5-GPRASP2, ARV1, ARX, ASH2L, ATL3, ATP1A1-AS1, ATP5F1B, ATP5F1E, ATP5IF1, ATP5MK, ATP6V0E1, ATP6V1B2, ATP6V1H,
ATRIP, ATRN, ATXN7L1, AXIN2, B4GALNT1, B4GALT4, BACE2, BACH2, BAG4, BARD1, BBS10, BBS4, BCKDK, BCLAF1, BCRP2, BDKRB2, BEND3, BET1, BEX4, BIN3, BIRC3, BLTP3B, BLZF1, BNIP3L, BPNT1,
BRF2, BTF3, C1QTNF2, CALM1, CAMLG, CAMTA2, CAP2, CAPN7, CASP8AP2, CASZ1, CAT, CATSPER2P1, CAVIN1, CBLL1, CC2D2A, CCDC117, CCDC138, CCDC14, CCDC150, CCDC159, CCDC191, CCDC24, CCDC34, CCDC87, CCDC93,
CCNA2, CD164, CD2AP, CD55, CD58, CD68, CDC37L1, CDC42EP2, CDC73, CDCA3, CDCA5, CDCA7L, CDK11A, CDK11B, CDK5RAP3, CDK7, CDKAL1, CDKL2, CDKL3, CDKN3, CENPA, CENPC, CENPL, CENPQ, CENPW,
CEP120, CEP192, CEP41, CEP57L1, CEP83, CEP85, CES2, CFAP43, CFAP46, CFAP53, CFAP70, CFL1P1, CGN, CHCHD1, CHCHD6, CHD2, CHMP2B, CHTF18, CHUK, CIAO2B, CIITA, CIP2A, CIRSR, CLCN5, CLCN6,
CLN6, CLNS1A, CLTA, CLTB, CMC1, CNIH4, CNTD1, COA5, COBLL1, COG3, COMMD2, COMMD4, COMMD8, COMMD9, COPB1, COPS2, COPS6, COPS9, COQ10B, COQ4, COQ5, COX10, COX7C, COX8A, CPAP,
CPLANE2, CPS1, CPSF1, CREBL2, CSNK1D, CSNK1G3, CSNK2A1, CSTF1, CSTF3, CTDSP2, CTDSPL2, CTSD, CTU2, CWC25, CWF19L1, CYB561A3, CYB561D2, CYB5R4, CYB5R5, CYBRD1, DARS2, DCAF10, DCAF5, DCDC1, DCLRE1C,
DCP1A, DCTN3, DCTPP1, DCUN1D5, DDAH1, DDIT3, DDR2, DDX10, DDX12P, DDX19A, DDX20, DDX39A, DDX46, DDX47, DDX59, DECR2, DEF8, DELE1, DEPDC1B, DFFB, DGCR6, DHODH, DHX30, DHX57, DHX8,
DIAPH3, DISP1, DMAC2L, DMAP1, DNA2, DNAJC1, DNAJC11, DNAJC12, DNAJC24, DNAJC8, DNASE2, DNMT3A, DNTTIP1, DNTTIP2, DOP1A, DPAGT1, DPH2, DPH5, DPY19L2P4, DPY19L4, DPYSL3, DRG2, DSCC1, DSTN, DTL,
DTWD2, DUS2, DUSP23, DXO, DYNC2I1, DYNC2I2, DYNLT3, E2F2, E2F4, E4F1, EAF1, ECD, EDEM2, EDN1, EEF1A1, EEF1G, EFCAB10, EFCAB11, EFCAB7, EHD2, EHHADH, EID2, EIF1B, EIF1B-AS1, EIF2AK4,
EIF2B1, EIF2B2, EIF3E, EIF3H, EIF3J, EIF3K, EIF4A3, EIF4EBP2, EIF4EBP3, EIF5B, ELK3, ELMOD2, ELOC, ELOVL3, ELOVL6, ELP4, EMC3, EMC4, EMG1, EMILIN1, EMP3, ENDOD1, ENPP2, ERBB3, ERCC3,
ERF, ERGIC1, ERI3, ERICH1, ERLIN1, ESF1, ESYT3, ETHE1, ETV3, EVI2A, EXD3, EXO5, EXOC2, EXOC5, EXOC7, EXOSC3, F2RL2, FAAH, FABP5P3, FAHD1, FAHD2A, FAM110B, FAM111A, FAM111B, FAM120B,
FAM162A, FAM171A2, FAM47E-STBD1, FAM8A1, FASTKD3, FASTKD4, FAU, FBXL20, FBXL9P, FBXO4, FCF1, FCHO2, FDPS, FDX1, FEM1C, FH, FIBP, FIGNL1, FKBP15, FKBP1A, FKBP1A-SDCBP2, FKBPL, FLAD1, FLI1, FLT3LG,
FMNL2, FN3KRP, FNBP4, FNDC3B, FOSL1, FOXRED2, FPGS, FRS2, FSIP1, FTO, FUNDC1, GALE, GALNT11, GALNT5, GAS2L3, GATAD1, GBF1, GEM, GEMIN7, GET1, GFM2, GFPT1, GGA2, GGCT, GGNBP2,
GGT7, GINS2, GINS4, GLB1, GLRX, GLT8D1, GLYCTK, GNPAT, GNPDA1, GNS, GON4L, GORAB, GOSR1, GOSR2, GPALPP1, GPATCH3, GPATCH4, GPATCH8, GPCPD1, GPN3, GPR180, GPS1, GPSM2, GPX4, GRN,
GRPEL1, GRPEL2, GRWD1, GSR, GSTZ1, GTF2B, GTPBP4, GTPBP8, GUCY1B1, H1-5, H2AX, H2AZ2, H3C2, H4C2, H4C3, HAGH, HAND2, HAR1B, HARS1, HAUS5, HDAC1, HEATR1, HEATR5A, HEATR5B, HEBP2,
HELB, HERC5, HERPUD2, HES4, HGSNAT, HHEX, HIF1AN, HIGD2A, HIGD2B, HILPDA, HLF, HLTF, HMGCL, HMGCS1, HMGXB4, HMOX1, HNRNPA1L2, HNRNPF, HNRNPH1, HNRNPH2, HNRNPLL, HNRNPU, HPS1, HRH1, HSD17B11,
HSDL2, HSPA2, HSPA9, HTATSF1, HYI, HYOU1, IFFO1, IFITM2, IFNGR1, IFT140, IFT43, IFT46, IFT56, IFT70A, IFT88, IGHMBP2, IKZF3, IL12A, IMPDH1, ING4, INHBA, INO80, INTS1, INTS12, INTS5,
IP6K2, IPO11, IPO8, IRAG1-AS1, IRAK1, IRF9, ISCA1, ISG20, ITPRIPL1, JADE1, JPH2, JPX, JUNB, KAT2B, KBTBD6, KCTD18, KCTD21, KDELR2, KDM4C, KDM5A, KIAA0825, KIAA1191, KIDINS220, KIF18A, KIF18B,
KIF20B, KIF21A, KIF23, KIF2A, KIF7, KITLG, KLC1, KLF12, KLHL22, KRCC1, KRR1, KRT8, KXD1, LACTB, LAMTOR2, LAMTOR3, LANCL1, LAP3, LARS2, LAS1L, LDAF1, LDHC, LDLR, LEMD2, LETMD1,
LIG4, LIN28B, LIN9, LINC00221, LINC00460, LLPH, LMOD1, LRIG2, LRIG3, LRRC23, LRRC27, LRRC40, LRSAM1, LSM7, LTN1, LTV1, LUC7L3, LYPLA2, LZTFL1, MAD2L1, MAGED1, MAGOH, MAGOHB, MAMLD1, MANSC1,
MAP3K12, MAP3K20, MAPK1, MAPK14, MAPK8IP3, MAPKAPK3, MARCHF8, MARS1, MARS2, MAT2B, MBNL2, MCEE, MCM10, MCM2, MCM3, MCM8, MCRIP2, MECR, MED1, MED18, MED23, MED27, MED4, MED6, METTL14,
METTL18, METTL2A, METTL2B, METTL6, MFAP1, MFAP2, MFGE8, MFN1, MFN2, MGAT2, MGST3, MIEF1, MIMS1, MIPEP, MIR3124, MIR3175, MIR3178, MIR3917, MIR3928, MIR4442, MIR4470, MIR4519, MIR4707, MIR4754, MIR611,
MIS18A, MIX23, MKRN2, MLPH, MMACHC, MMUT, MNAT1, MOAP1, MOCS3, MPHOSPH10, MPP2, MREG, MRM2, MRM3, MRPL14, MRPL15, MRPL21, MRPL22, MRPL24, MRPL28, MRPL32, MRPL36, MRPL44, MRPL47, MRPL49,
MRPL52, MRPS10, MRPS11, MRPS12, MRPS14, MRPS15, MRPS16, MRPS2, MRPS27, MRPS31, MSRB1, MTARC2, MTERF2, MTF2, MTFR2, MTHFR, MTHFSD, MTIF2, MTMR14, MTSS2, MVP, MXD3, MXI1, MYEF2, MYO5C,
N4BP3, NAA16, NAA35, NAA38, NAIF1, NAPA, NARS1, NAT10, NAT9, NAXD, NBAS, NBEAL2, NCAM1, NCAPG, NCAPH2, NCBP1, NCCRP1, NDFIP1, NDST2, NDUFA1, NDUFA12, NDUFA13, NDUFA6, NDUFAB1, NDUFAF1,
NDUFAF4, NDUFB6, NDUFB7, NDUFB8, NDUFS8, NDUFV2, NECAP1, NEK7, NEK9, NEMP2, NEU1, NEU3, NEXN, NHLRC1, NIBAN1, NID1, NIF3L1, NIPBL, NISCH, NIT2, NMD3, NME3, NME7, NOA1, NOB1,
NOC2L, NOC3L, NOC4L, NOG, NOL6, NOL8, NOM1, NOP10, NPY1R, NR2C1, NSL1, NSMCE1, NSMCE3, NSUN3, NTAQ1, NUB1, NUBP2, NUCLEOLIN, NUDT1, NUDT21, NUF2, NUFIP1, NUFIP2, NUP107, NUP214,
NUP43, NUP85, NUP88, NUSAP1, ODC1, OFD1, OGG1, OIP5, OIP5-AS1, OPA1, ORAI2, ORC3, OS9, OSBPL7, OSBPL8, OSGIN1, OSR2, OTUD3, OTUD7B, OXR1, OXSM, PAAF1, PABIR1, PABIR2, PABPC4,
PAFAH2, PAICS, PAQR3, PAQR8, PARK7, PARN, PARP16, PBXIP1, PCBP1-AS1, PCDH18, PCED1A, PCLO, PCMTD2, PCNP, PCYT1A, PDCD10, PDCD4, PDCD6, PDE4DIP, PDGFRB, PDHB, PDIA3, PDIA6, PDLIM5, PDS5A,
PDS5B, PDXK, PEBP1, PER1, PEX14, PEX19, PEX26, PFAS, PFDN5, PGBD1, PGBD2, PGM2, PHB2, PHETA1, PHF20, PIGC, PIGG, PIGL, PIGN, PIGT, PIH1D2, PIP4K2C, PISD, PKIA, PLA2G15,
PLEKHA1, PLEKHM3, PMM2, PMPCB, PMS2P3, PMVK, PNPO, PNRC1, POC1A, POGLUT1, POGZ, POLA2, POLD1, POLDIP2, POLE, POLE2, POLE4, POLR1D, POLR1F, POLR2B, POLR2K, POLR3C, POLR3D, POLR3H, POM121,
POMT2, POP1, POP5, PPA1, PPARD, PPCDC, PPCS, PPHLN1, PPIE, PPIH, PPIL4, PPM1F, PPM1K, PPP1CC, PPP1R15B, PPP1R21, PPP1R8, PPP2CB, PPP2R1B, PPP2R3C, PRAF2, PRDX4, PRECSIT, PRELID2, PRIM2,
PRKAB2, PRKAG1, PRMT2, PRMT5, PRMT7, PRMT9, PROSER1, PRPF18, PRPF19, PRPF6, PRR13, PSMA5, PSMB4, PSMB6, PSMC1, PSMD4, PSMD6, PSPH, PTRHD1, PUS1, PXDN, PXK, PYCR3, PYGL, R3HCC1,
RAB10, RAB11A, RAB14, RAB3C, RAB5C, RABAC1, RABGGTA, RABGGTB, RACGAP1, RAD51C, RADIL, RANBP1, RANBP2, RANBP3, RANBP6, RAPGEF3, RARS1, RASGRP1, RASL10B, RASL11B, RB1, RBAK, RBBP9, RBM19, RBM23,
RBM33, RBM39, RBM45, RBM8A, RBMX, RBMX2, RCC2, RDH11, RDM1, REPIN1, REPS2, RFC4, RFC5, RFT1, RFWD3, RFX5, RHEBL1, RHOT2, RILPL2, RMND1, RNASEH2A, RNF103, RNF112, RNF141, RNF166,
RNF167, RNF185, RNF212, RNF7, RNFT2, RNGTT, RNPC3, RPA2, RPE, RPF2, RPGR, RPL12, RPL19, RPL21, RPL21P28, RPL22, RPL23A, RPL31, RPL35A, RPL37A, RPL39, RPL39L, RPS10, RPS10-NUDT3, RPS16,
RPS19BP1, RPS27, RPS28, RPS7, RPS9, RPSA2, RRAGB, RRN3, RRP1, RSU1, RTKN2, RTL8C, RUFY3, RWDD1, RWDD3, S100A2, S100A6, SAAL1, SACM1L, SAFB, SAFB2, SAMM50, SAR1B, SART3, SASH1,
SAXO6, SBNO2, SCAND2P, SCAND3, SCO1, SCRN3, SDAD1, SDHAP3, SDSL, SEC13, SEC22B, SEC23IP, SEC31A, SEC63, SECISBP2L, SELENOS, SEMA3A, SEMA6A, SEPTIN7P2, SERTAD1, SETDB1, SF1, SF3A3, SF3B1, SF3B5,
SFPQ, SGO2, SH3BGR, SH3TC2, SHC4, SHCBP1, SHISA4, SHMT1, SIKE1, SIRT2, SKIC8, SLC16A9, SLC1A5, SLC20A1, SLC25A10, SLC25A12, SLC25A16, SLC25A46, SLC25A5-AS1, SLC25A6, SLC29A1, SLC30A6, SLC30A9, SLC35A1, SLC35G1,
SLC37A2, SLC38A6, SLC50A1, SLC52A2, SLC60A2, SLC7A6OS, SLC8B1, SLC9D1, SMAD5, SMAP1, SMARCD2, SMC5, SMG5, SMIM11, SMS, SMU1, SMUG1, SMYD4, SNAP25, SNAPC3, SNF8, SNHG11, SNHG12, SNHG8, SNHG9,
SNIP1, SNRNP27, SNRNP48, SNX11, SNX19, SNX2, SNX4, SNX9, SOD3, SPAG8, SPAG9, SPARC, SPAST, SPATA20, SPATA24, SPATA4, SPATA7, SPDL1, SPEF1, SPHK2, SPIDR, SPIN3, SPPL2B, SPRY4, SPRYD3,
SPTLC1, SRBD1, SRFBP1, SRP19, SRPK1, SRPRA, SRSF11, SRXN1, SSBP2, SSR2, ST3GAL3, ST7, STAG3L4, STARD3NL, STARD8, STK11IP, STK4, STMN1, STMN3, STOML1, STYX, SUMO1, SUPT5H, SV2A, SYAP1,
SYCE2, SYCP1, SYNJ2BP, SYNJ2BP-COX16, SYNPO2, SYT14, SYTL2, SZT2, TAF11, TAF13, TAF1A, TAF1C, TAF4B, TAF5, TAF6L, TAPT1, TATDN3, TBC1D15, TBC1D23, TBC1D31, TBCCD1, TBCE, TBCEL, TBL1X, TBX18,
TCEA1, TCTN2, TDP2, TECPR2, TEF, TEN1, TEN1-CDK3, TENT2, TEP1, TERF2, TERT, TESC, TEX22, TFCP2, TFIP11, TGDS, TGFB1, TGFBR2, TGIF2, TGS1, THADA, THAP10, THAP7-AS1, THNSL1, THOC2,
THOC5, THRAP3, THSD1P1, THUMPD1, TICAM1, TIFA, TIMM10B, TIMM17A, TIPARP, TK1, TLCD3A, TM2D2, TM4SF1, TM9SF1, TM9SF2, TM9SF3, TMC7, TMED2, TMED4, TMEM106B, TMEM117, TMEM120A, TMEM129, TMEM132A, TMEM134,
TMEM14A, TMEM161A, TMEM161B, TMEM167A, TMEM170A, TMEM177, TMEM184C, TMEM185B, TMEM35B, TMEM41B, TMEM63A, TMEM65, TMEM68, TMF1, TNFAIP1, TNFRSF1B, TNFRSF8, TOB2P1, TOMM22, TOMM70, TOP3A, TOP3B, TOR1A, TOR1AIP2, TOR1B,
TP53TG1, TPRKB, TPT1, TRAIP, TRAPPC6B, TRIM14, TRIM32, TRIM35, TRIM52, TRIP4, TRMT1, TRMT1L, TRMT61A, TRNAU1AP, TSG101, TSHZ1, TSLIG3A, TSN, TSR2, TTC23L, TTF1, TTPAL, TTYH2, TUBB2A, TUT7,
TXLNG, TXNDC16, TXNDC9, TXNL1, TXNL4A, TYW1, TYW1B, UAP1, UBA1, UBA52, UBALD1, UBAP2L, UBB, UBE2B, UBE2C, UBE2D2, UBE2D4, UBE2G1, UBE2T, UBE3D, UBE4A, UBXN1, UFSP2, UNC50, UNC5B,
UPF3A, UQCRQ, URGCP-MRPS24, URM1, USP30, USP45, USP6NL, USP8, USPL1, UTP11, UTP14A, UTP25, UTP3, UTP6, VAC14, VASP, VCPKMT, VDR, VIRMA, VKORC1L1, VMA12, VPS25, VPS37B, VPS37C, VTA1,
VWA8, WASF1, WASHC4, WBP11, WDFY1, WDPCP, WDR17, WDR24, WDR31, WDR53, WDR54, WDR89, WDSUB1, WDTC1, WFDC3, WWTR1, XPC, XRCC3, XRCC5, XXYLT1, YAE1, YBEY, YIF1B, YIPF4, YIPF6,
YKT6, YTHDC2, YWHAB, ZBED11, ZBTB43, ZBTB45, ZC3H10, ZC3H13, ZC3H7B, ZC3HC1, ZCCHC4, ZCCHC9, ZCRB1, ZDBF2, ZDHHC21, ZFP2, ZFR, ZFYVE1, ZKSCAN4, ZKSCAN7, ZMYND8, ZNF112, ZNF132, ZNF143, ZNF16,
ZNF18, ZNF180, ZNF205, ZNF212, ZNF213, ZNF224, ZNF226, ZNF229, ZNF23, ZNF230, ZNF25, ZNF252P, ZNF264, ZNF268, ZNF284, ZNF302, ZNF321P, ZNF324, ZNF324B, ZNF329, ZNF331, ZNF343, ZNF347, ZNF35, ZNF350,
ZNF354A, ZNF365, ZNF37A, ZNF432, ZNF441, ZNF45, ZNF451, ZNF470, ZNF48, ZNF483, ZNF484, ZNF490, ZNF493, ZNF501, ZNF527, ZNF528, ZNF551, ZNF552, ZNF568, ZNF572, ZNF578, ZNF582, ZNF585B, ZNF586, ZNF589,
ZNF593, ZNF594, ZNF597, ZNF600, ZNF614, ZNF616, ZNF621, ZNF625, ZNF625-ZNF20, ZNF660, ZNF695, ZNF696, ZNF700, ZNF707, ZNF708, ZNF724, ZNF74, ZNF746, ZNF749, ZNF761, ZNF767P, ZNF771, ZNF773, ZNF780B, ZNF805,
ZNF829, ZNF837, ZNF841, ZNF843, ZNF845, ZNF846, ZNF876P, ZNF883, ZNF91, ZNF93, ZPR1, ZRANB3, ZSCAN16, ZSCAN20, ZSCAN23, ZSCAN9, ZYG11B
